Organism: Homo sapiens
Source: Enrichr library Jensen COMPARTMENTS
Set type: proteins located in a subcellular compartment
Resource: http://compartments.jensenlab.org/

Genes (50):
- MTHFR (methylenetetrahydrofolate reductase)
- EHMT2 (euchromatic histone lysine methyltransferase 2)
- SP110 (SP110 nuclear body protein)
- ACADS (acyl-CoA dehydrogenase short chain)
- PEMT (phosphatidylethanolamine N-methyltransferase)
- HSA-MIR-21-3P
- MAT2A (methionine adenosyltransferase 2A)
- ABCB4 (ATP binding cassette subfamily B member 4)
- PLIN2 (perilipin 2)
- CHD4 (chromodomain helicase DNA binding protein 4)
- XAF1 (XIAP associated factor 1)
- MAFK (MAF bZIP transcription factor K)
- MAT2B (methionine adenosyltransferase 2 non-catalytic beta subunit)
- LIN28B (lin-28 RNA binding posttranscriptional regulator B)
- MAT1A (methionine adenosyltransferase 1A)
- SUZ12 (SUZ12 polycomb repressive complex 2 subunit)
- GABARAPL2 (GABA type A receptor associated protein like 2)
- OTUB1 (OTU deubiquitinase, ubiquitin aldehyde binding 1)
- MAF (MAF bZIP transcription factor)
- UBE2I (ubiquitin conjugating enzyme E2 I)
- PARTICL (promoter of MAT2A antisense radiation-induced circulating long non-coding RNA)
- SETDB1 (SET domain bifurcated histone lysine methyltransferase 1)
- ACTL6A (actin like 6A)
- SCARB1 (scavenger receptor class B member 1)
- AGO2 (argonaute RISC catalytic component 2)
- MNT (MAX network transcriptional repressor)
- HSA-MIR-485-3P
- PSMB2 (proteasome 20S subunit beta 2)
- BHMT (betaine--homocysteine S-methyltransferase)
- MAFG (MAF bZIP transcription factor G)
- BCS1L (BCS1 ubiquinol-cytochrome c reductase complex chaperone)
- ELAVL1 (ELAV like RNA binding protein 1)
- NPRL3 (NPR3 like, GATOR1 complex subunit)
- PRDX6 (peroxiredoxin 6)
- CRYGD (crystallin gamma D)
- PRDX2 (peroxiredoxin 2)
- PHB1 (prohibitin 1)
- GABARAPL1 (GABA type A receptor associated protein like 1)
- ATOH7 (atonal bHLH transcription factor 7)
- GNMT (glycine N-methyltransferase)
- SLC25A26 (solute carrier family 25 member 26)
- HSA-MIR-495-3P
- MIR7-3HG (MIR7-3 host gene)
- SLC38A5 (solute carrier family 38 member 5)
- DCPS (decapping enzyme, scavenger)
- AHCY (adenosylhomocysteinase)
- STK11 (serine/threonine kinase 11)
- PDRG1 (p53 and DNA damage regulated 1)
- SEPTIN9 (septin 9)
- HSA-MIR-664A-3P

Gene set: Methionine adenosyltransferase complex
